hypophosphatemic nephrolithiasis/osteoporosis
Homo sapiens, Rat Genome Database disease ontology annotations

A kidney disease that is characterized by formation of renal calcium stones or bone demineralization.

Identifier: DOID:0080655
Synonyms: DOMINANT HYPOPHOSPHATEMIA WITH NEPHROLITHIASIS OR OSTEOPOROSIS
Parent terms: is a hypophosphatemia; is a calcium oxalate nephrolithiasis; is a osteoporosis; is a kidney disease
Child terms with annotated genes: hypophosphatemic nephrolithiasis/osteoporosis 1 (2); hypophosphatemic nephrolithiasis/osteoporosis 2 (1)
Evidence codes: IAGP association of genotype and phenotype

Genes annotated directly (1):
- NHERF1 (NHERF family PDZ scaffold protein 1): IAGP from ClinVar PMID:25741868

Further genes annotated to more specific terms (2):
SLC34A1 SLC5A2
